Organism: Homo sapiens
Source: ChEA3 tissue library, retina
Content: genes co-expressed with the factor in samples of this tissue

Co-expressed genes (300):
NKX2-8, CTD-2509G16.1, SLC7A5P2, STUM, CTD-2550O8.5, ZFHX3, NKX2-1, AC009299.5, HES7, MID1IP1, F8A2, MRPS34, RP11-344N17.11, RPL13P, PPP1R35, MAPK9, RP11-669B18.1, RP5-1118D24.2, RP11-760D2.4, BCAP31P2, SLX1A, CTU1, RP11-158N24.1, KMT5AP1, RP11-368N21.1,
YDJC, MYPN, PDF, RP5-862P8.3, RP11-872D17.8, HMGN2P13, CDKN2A, CTC-340A15.1, TEX101, RP1-102E24.1, GCSHP1, RP11-24H1.1, ESRRA, RP11-18O11.1, MYADML, LSM4, MAFK, IKBKGP1, RP11-959F10.5, IER5, TRAPPC2P3, PLEKHH3, IFRD2, MRM3, CROCCP5,
CHCHD2P9, ZBTB45P1, TEDC1, LIME1, UBL4A, LRFN4, RP11-302M6.4, CTC-429P9.4, CTD-2666L21.2, DYNC2I2, MCRIP2P1, RP1-6P5.2, RP5-1053E7.3, RP11-810P12.1, NPM1P47, IGHEP1, PFN1P1, PKMP4, AL021546.6, ABHD16B, ACTG1P23, RPL21P4, SAPCD2, SNRPB, CTD-2116N17.1,
RP11-543P15.1, MRPS26, RPL13P12, KRT18P27, CARD11, H2AX, PLEKHF1, RP13-235E23.1, CAPN15, RP11-371E8.2, CTD-2345H1.1, RP11-481E4.1, RNASEH2A, CTD-2086L14.1, SHMT2, RP11-160C18.4, CTD-2013N17.1, RPL7AP33, ITPKA, ALYREF, PGP, GAPDHP32, HOXD13, AP1S1, ARIH2P1,
CHCHD2P8, KRT8P22, HPS6, NUBP2, DND1, TK1, TEDC2, ZG16B, RPL21P47, C19orf48P, RASSF1, RP11-680G24.4, FOXF2, AC005034.2, AC091492.2, RP11-465N4.2, RHOG, FADD, RPS26P13, HOXC6, RP11-346M5.1, CHTF18, PWP2, PPIAL4F, TIMM29,
DUSP9, RP11-221H10.2, ANTKMT, BANF1P3, KB-1247B1.1, PPAN, RCC1L, AC010970.2, RP3-342P20.2, DDX54, RP5-1106E3.1, MRPL17, CTB-102L5.4, NKX2-3, OR2T12, MBD3L1, PPP2R3B, NTMT1, POLD1, AC129492.1, GADD45GIP1, SLC43A3, RP11-115A15.2, MRPL20P1, C17orf67,
PPP4C, CFAP119, RP11-536C10.1, DDX39A, KB-1683C8.1, PIM3, CYB5B, RP11-29H23.5, DKK1, TELO2, RP11-471B18.1, ELMO3, RPL7AP14, SIVA1, GTPBP6, RP11-255I10.1, ZNF622, TNIP2, RPS2P7, GRK6, OGFR, RPSAP66, CENPN, INO80E, SAC3D1,
KRT18P2, DTYMK, KRT8P9, RP11-977G19.10, TSR3, TEX19, RPL3P8, PFDN2, MTND3P1, ASF1B, NPM1P4, LTB4R2, METRN, ELOA3DP, RP11-382N13.6, MRM1, GAPDHP28, NPY4R, GPATCH4, MYZAP, AC007679.1, UBE2S, DYNLT4, AC011530.4, RP11-153M7.1,
RRM1, RP1-95L4.3, GAPDHP19, RNASEK-C17orf49, SEPHS2P1, AGFG2, RPL23AP46, TSFM, SSX8P, RPS6P22, ARPC5L, NOP16, RP4-738P15.4, RP11-313M3.1, RP11-887P2.3, RP11-775A1.2, SAPCD2P2, PACSIN3, MRPL4, RP11-196G11.1, ARRDC2, DNASE1L2, BRI3P1, RPL35P4, RP11-169K16.8,
METTL26, MRI1, NUS1P1, TIMM44, FASTKD4, PFN1P9, MRPS24, CTD-2063L20.1, HNRNPA1P70, SSTR1, FOXA1, ARPC1B, E4F1, RP11-395M19.1, CALHM3, LONP1, MRPL23, RPS2P46, STBD1, MSLNL, RP11-748H22.1, TMEM106C, DNAJA3, RPL27AP, TNFRSF12A,
DOHH, OR4A45P, SSU72L4, TRIP13, KRT8P36, PNP, TCFL5, MAGEB6, PAGE1, MS4A4E, CHAF1A, NPM1P45, TRMT61A, RPUSD1, RP1-49C23.1, RP11-80H5.5, SPANXC, MED22, MSLN, CCDC137, RPL3P11, FCGR2A, RP4-583P15.15, CTB-75G16.1, HOXA10-HOXA9,
C20orf204, RP11-263F14.3, MRPS35P3, OSBPL5, RPS2P28, PYCR2, RPSAP65, RP11-178L8.4, HMGN1P26, RP3-406C18.1, EIF4H, RRS1, ARL6IP4, SDCBP2, CCNQ, RP11-91K8.4, AKIP1, THOC3, RP11-144G6.13, CTB-60B18.10, RP11-736N17.9, RUVBL2, TWIST1, GAPDHP31, PGAM5

Transcription factor: FOXB2 (forkhead box B2)
